Organism: Homo sapiens
Source: Enrichr library Jensen COMPARTMENTS
Set type: proteins located in a subcellular compartment
Resource: http://compartments.jensenlab.org/

Genes (10):
PRKAG1, PRKAR1A, PRKAR2A, PRKACA, SESN2, PRKAB2, PRKAA2, PRKAB1, PRKAG2, PRKAG3

Gene list: nucleotide-activated protein kinase complex
